# ZNF208 (zinc finger protein 208)

Organism: Homo sapiens
Source: ChEA3 tissue library, fibroblast
Content: genes co-expressed with the factor in samples of this tissue

Co-expressed genes (300):
ZNF729, ZNF676, ABCF2P2, VN1R85P, ZNF728, CTC-260E6.7, RP3-425C14.7, MTCO3P35, CLCP1, CTB-31C7.3, HLA-DPA3, OR3D1P, RP11-927P21.12, INPP5F, PHB1P2, BNIP3P36, TAS2R6P, TESMIN, BNIP3P39, OR13K1P, RP6-149D17.1, RP5-1155K23.4, RP11-72I2.1, NANOG, WFDC6,
SUMO2P2, RP11-520B13.8, B3GALT5, GRHL2, KB-1907C4.2, ATP6V0E1P3, ZNF850, GABRP, HLA-DPB2, ZNF738, OR13G1, OR1C1, ZNF98, NASP, POU2F1, ATXN3, FAR2P2, CHD7, MYO5C, PGBD4P4, MRPS18AP1, RP11-651K21.1, AC010975.2, SRSF7, PRELID3BP2,
RP11-15H20.8, RP11-313J2.1, LIN28B, LEMD1, NR6A1, FKBP1AP2, H1-6, GGA2, ESRP1, PCDH11X, A2ML1, RP11-753E22.3, MROH3P, PROM1, ZNF273, STRBP, AP000563.2, GABRB3, DCX, PRDM14, BNIP3P31, RIMS2, RP11-191H23.1, ADD2, RP11-294C11.9,
BPTF, RP11-287J9.1, PAICS, RP11-255A11.4, OR6X1, CKMT1A, TRIM24, BNIP3P28, PHLPP1, ZNF726, CBX5, TSSC2, ARHGAP8, AIF1, HMGB1P23, RBPMS2, GABRB2, ATCAY, DNAJA1P6, TAS2R3, RP1-302D9.5, PEG3, SLC2A3P1, VWDE, RP11-310E22.6,
PAK1, PLPP2, MSH2, SACK1F, HMGB3, ASRGL1, SLC35E3, ZNF257, TDRP, MSH6, GNG4, RPS15A, MREGP1, FAM241B, WDR12, SDR42E1, DNMT3A, ZNF714, ZNF93, C13orf42, MAP4K1, ZNF716, ZNF462, RNFT2, GLB1L3,
RP11-5A11.2, ZNF788P, CTSV, LRRK1, ZNF43, SYT6, PLCH1, PREX2, PSPC1, RP11-565H13.3, PNN, DNAJC7, CLDN34, FHDC1, TICRR, C17orf75, EPCAM, BEX2, PNLIPRP1, PAK6, TCEAL2, MYEF2, RP11-119H12.4, RASL11B, KIAA2012,
CH17-60O17.11, IGHVII-44-2D, CA14, ATP6V0A2, OR1AA1P, TET1, AC109631.1, ADCY2, NPIPB4, ZNF969P, TBXA2R, NLRP2, CCDC141, SYT2, ALDH7A1, SELENOV, TRIM36, FGFR2, CALN1, TNFRSF9, ANXA13, ZNF99, RASGRP3, RPS24P14, OR2AO1P,
PLEKHH1, AIG1P1, PPM1B, SCGB3A2, CCDC172, PLEKHG4B, FNBP1L, ZNF675, PRRC2C, ZNF90, RP11-420K14.2, DOC2B, ACVR2B, GRK3, DRAXIN, TMEM266, ZNF506, ADA2, COBL, CCDC200, DDX18, AC005307.3, ATP1B2, ABHD12B, TUNAR,
TPTEP1, HNRNPA1L3, ZNF695, TRIM71, MPV17L, RP11-29B11.5, SLFN13, KAT7, SMARCC1, PRKX, USP44, WNK3, NDUFB8P1, ALMS1, TPD52, ADAM22, FAM178B, DNAH11, RFX7, CKMT1B, RP11-255H23.2, SEPTIN3, ANKLE1, BICDL1, CAPN6,
ZNF560, CRIPTO, CBL, ZNF519, EPB41L4A, UQCRHL, PLCXD1, H2AZP4, ATF7IP, ZNF169, RP11-489M13.3, CALB1, MYSM1, TOX3, ZIK1, ADGRG2, RNF125, BEND3, IGHVII-30-43, ANAPC1, RNMT, NOS1, RAB25, DLGAP1, SH3GL3,
AL645728.1, H3P6, ZNF134, ZNF331, ZNF620, PRR14L, SMIM24, CTCFL, PCCA, GPR19, RP11-168P6.2, AC021876.4, SEPHS1, RP11-551L14.4, DUOX1, PRSS45P, PATJ, CECR2, F11R, NME1P1, CTD-2339M3.1, PPARGC1B, FAM124A, C5AR1, ZNF283,
RP1L1, PHACTR4, NUCLEOLIN, ARID3B, CTA-298G8.2, ZNF677, KDM6A, SCNN1A, MLLT10, HSPD1, SLC16A9, KCNE1, NKAIN1, IDO2, DGKK, STON2, STAG3L5P, ZNF493, ZNF875, RP11-456J20.2, CCDC150, SBK1, MYO3A, MBTD1, MRPL22P1
